Organism: Rattus norvegicus
Source: miEAA, GO Annotations indirect mature

microRNAs (9):
rno-miR-139-5p, rno-miR-1-3p, rno-let-7d-5p, rno-miR-290, rno-miR-221-5p, rno-miR-132-3p, rno-let-7a-5p, rno-miR-499-5p, rno-miR-181d-3p

microRNA set: response to amphetamine (GO:0001975)
